Disease: dilated cardiomyopathy 1G
Species: Drosophila melanogaster
Database: Alliance of Genome Resources disease annotations
Description: A dilated cardiomyopathy that has material basis in mutation in the TTN gene on chromosome 2q31.
Identifier: DOID:0110430
Synonyms: CMD1G
Parent terms: is a monogenic disease; is a dilated cardiomyopathy
Evidence codes: IEA electronic annotation

Associated genes (1):
- bt (bent): implicated via orthology, IEA based on TTN (Hsa)
